# long-chain fatty acid-CoA ligase activity

Organism: Aspergillus nidulans FGSC A4
Source: Gene Ontology annotations
Aspect: molecular function
Evidence codes: IBA biological aspect of ancestor; IEA electronic annotation

Catalysis of the reaction: a long-chain fatty acid + ATP + CoA = a long-chain fatty acyl-CoA + AMP + diphosphate. A long-chain fatty acid has an aliphatic tail containing 13 to 22 carbons.

Genes annotated directly (2):
- ANIA_08280 (medium-chain fatty acid-CoA ligase faaB): enables, IBA; IEA
- faa4 (long-chain fatty acid-CoA ligase FAA1): enables, IBA; IEA

Genes annotated directly: enables, IBA (6):
ANIA_05192 ANIA_05877 ANIA_06649 ANIA_06766 ANIA_08810 ANIA_10035

Identifier: GO:0004467
Synonyms: long-chain acyl-CoA synthetase activity; long-chain-fatty-acid-CoA ligase activity; long-chain-fatty-acyl-CoA synthetase activity
Parent terms: is a fatty acid-CoA ligase activity
